Organism: Mus musculus
Source: Alliance of Genome Resources curated wild-type expression
Aspect: anatomical structure

Genes expressed here (2):
- Otx1 (orthodenticle homeobox 1): (TS20, RNA in situ) PMID:7779685; (TS23, RNA in situ) PMID:7779685
- Msx2 (msh homeobox 2): (TS21, RNA in situ) PMID:7577436

Structure: upper lip skin
Identifier: EMAPA:38011
Parent terms: part of upper lip; part of lip skin
